Ectromelia virus ERPV complement binding protein
Homo sapiens, Enrichr library Virus-Host PPI P-HIPSTer 2020

Set type: human proteins that interact, or are predicted to interact, with a virus or viral protein
Resource: http://phipster.org/

Genes (50):
- ELAVL1 (ELAV like RNA binding protein 1)
- SFN (stratifin)
- FBLN7 (fibulin 7)
- ITGA4 (integrin subunit alpha 4)
- VARS1 (valyl-tRNA synthetase 1)
- STAT3 (signal transducer and activator of transcription 3)
- SELP (selectin P)
- CFHR2 (complement factor H related 2)
- KIR3DS1 (killer cell immunoglobulin like receptor, three Ig domains and short cytoplasmic tail 1)
- SELE (selectin E)
- PFAS (phosphoribosylformylglycinamidine synthase)
- CSMD3 (CUB and Sushi multiple domains 3)
- FN1 (fibronectin 1)
- YWHAB (tyrosine 3-monooxygenase/tryptophan 5-monooxygenase activation protein beta)
- EGFR (epidermal growth factor receptor)
- C4A (complement C4A (Chido/Rodgers blood group))
- CTNNB1 (catenin beta 1)
- BRCA1 (BRCA1 DNA repair associated)
- APP (amyloid beta precursor protein)
- CSMD1 (CUB and Sushi multiple domains 1)
- STAT1 (signal transducer and activator of transcription 1)
- SUSD4 (sushi domain containing 4)
- FASLG (Fas ligand)
- YWHAH (tyrosine 3-monooxygenase/tryptophan 5-monooxygenase activation protein eta)
- EP300 (EP300 lysine acetyltransferase)
- C4BPB (complement component 4 binding protein beta)
- LILRB1 (leukocyte immunoglobulin like receptor B1)
- CFHR5 (complement factor H related 5)
- SUSD6 (sushi domain containing 6)
- CD55 (CD55 molecule (Cromer blood group))
- SRC (SRC proto-oncogene, non-receptor tyrosine kinase)
- VCAM1 (vascular cell adhesion molecule 1)
- SVEP1 (sushi, von Willebrand factor type A, EGF and pentraxin domain containing 1)
- YWHAG (tyrosine 3-monooxygenase/tryptophan 5-monooxygenase activation protein gamma)
- CD8A (CD8 subunit alpha)
- YWHAQ (tyrosine 3-monooxygenase/tryptophan 5-monooxygenase activation protein theta)
- LILRB2 (leukocyte immunoglobulin like receptor B2)
- YWHAE (tyrosine 3-monooxygenase/tryptophan 5-monooxygenase activation protein epsilon)
- TARS1 (threonyl-tRNA synthetase 1)
- SEZ6L2 (seizure related 6 homolog like 2)
- CSMD2 (CUB and Sushi multiple domains 2)
- CD46 (CD46 molecule)
- CFHR4 (complement factor H related 4)
- ARHGEF4 (Rho guanine nucleotide exchange factor 4)
- SEZ6L (seizure related 6 homolog like)
- YWHAZ (tyrosine 3-monooxygenase/tryptophan 5-monooxygenase activation protein zeta)
- BAG3 (BAG cochaperone 3)
- GRB2 (growth factor receptor bound protein 2)
- DIAPH1 (diaphanous related formin 1)
- SRPK2 (SRSF protein kinase 2)
